Organism: Mus musculus
Source: Alliance of Genome Resources curated wild-type expression
Aspect: anatomical structure

Genes expressed here (5):
- F8 (coagulation factor VIII): (TS25, immunohistochemistry) PMID:40332505; (TS22, immunohistochemistry) PMID:40332505
- Cldn5 (claudin 5): (TS25, immunohistochemistry) PMID:40332505
- Pecam1 (platelet/endothelial cell adhesion molecule 1): (TS22, immunohistochemistry) PMID:40332505; (TS19, immunohistochemistry) PMID:40332505; 1 more
- Slc2a1 (solute carrier family 2 (facilitated glucose transporter), member 1): (TS21, immunohistochemistry) PMID:7656423; (TS28, immunohistochemistry) PMID:7656423; 2 more
- Cspg4 (chondroitin sulfate proteoglycan 4): (TS22, immunohistochemistry) PMID:40332505; (TS19, immunohistochemistry) PMID:40332505; 1 more

Further genes annotated to more specific terms (28):
- Acvrl1 (activin A receptor, type II-like 1)
- Ahsp (alpha hemoglobin stabilizing protein)
- Alas2 (aminolevulinic acid synthase 2, erythroid)
- Anxa3 (annexin A3)
- Ccnb1 (cyclin B1)
- Cdkn2a (cyclin dependent kinase inhibitor 2A)
- Col3a1 (collagen, type III, alpha 1)
- Csrp2 (cysteine and glycine-rich protein 2)
- Ctnna1 (catenin alpha 1)
- Egfl7 (EGF-like domain 7)
- Emcn (endomucin)
- Epas1 (endothelial PAS domain protein 1)
- Flt1 (FMS-like tyrosine kinase 1)
- Foxc1 (forkhead box C1)
- Gng11 (guanine nucleotide binding protein (G protein), gamma 11)
- Itgav (integrin alpha V)
- Jam2 (junction adhesion molecule 2)
- Kdr (kinase insert domain protein receptor)
- Ly86 (lymphocyte antigen 86)
- Mcam (melanoma cell adhesion molecule)
- Mir451a (microRNA 451a)
- Nwd1 (NACHT and WD repeat domain containing 1)
- Ostf1 (osteoclast stimulating factor 1)
- Pdzrn3 (PDZ domain containing RING finger 3)
- Slc7a1 (solute carrier family 7 (cationic amino acid transporter, y+ system), member 1)
- Tbx18 (T-box18)
- Tjp1 (tight junction protein 1)
- Uqcc3 (ubiquinol-cytochrome c reductase complex assembly factor 3)

Structure: telencephalon vascular element
Identifier: EMAPA:38317
Parent terms: is a forebrain vascular element; part of telencephalon
Child terms with annotated genes: cerebral cortex vascular element (32)
